Organism: Homo sapiens
Source: Enrichr library TISSUES Curated 2025 (part 1 of 2)
Set type: genes or proteins expressed in a tissue or cell type
Resource: https://tissues.jensenlab.org/Search

Genes (5388):
A1BG, A1CF, A2M, AAAS, AADAC, AADAT, AAK1, AAMP, AARS1, AARS2, AASDH, AASDHPPT, AASS, ABAT, ABCA1, ABCA10, ABCA2, ABCA6, ABCA8, ABCA9, ABCB10, ABCB11, ABCB4, ABCB6, ABCC1,
ABCC11, ABCC12, ABCC2, ABCC3, ABCC5, ABCC6, ABCC8, ABCD1, ABCD2, ABCD3, ABCF1, ABCG2, ABCG5, ABCG8, ABHD10, ABHD12, ABHD14B, ABHD16A, ABHD2, ABI1, ABI3, ABI3BP, ABL1, ABL2, ABLIM1,
ABLIM2, ABLIM3, ACAA1, ACAA2, ACACA, ACACB, ACAD10, ACAD11, ACAD9, ACADL, ACADM, ACADS, ACADSB, ACADVL, ACAP2, ACBD3, ACBD4, ACBD5, ACD, ACE, ACE2, ACIN1, ACKR2, ACLY, ACO1,
ACO2, ACOD1, ACOT12, ACOT13, ACOT4, ACOX1, ACOX2, ACOX3, ACP6, ACSF2, ACSL1, ACSL3, ACSL5, ACSM1, ACSM2A, ACSM2B, ACSM3, ACSM5, ACSS2, ACSS3, ACTN1, ACTN4, ACTR1A, ACTR1B, ACTR2,
ACTR3, ACVR1B, ACY1, ACY3, ACYP2, ADA2, ADAM10, ADAM17, ADAMTS13, ADAMTS20, ADAMTS5, ADAMTSL4, ADAR, ADCY6, ADCY9, ADD1, ADD2, ADD3, ADGRA2, ADGRA3, ADGRE5, ADGRL2, ADGRL4, ADH1A, ADH1B,
ADH1C, ADH5, ADH6, ADH7, ADHFE1, ADI1, ADIPOR2, ADIRF, ADM, ADNP, ADRA1A, ADRM1, ADSL, ADSS1, ADSS2, AEBP1, AFAP1, AFAP1L2, AFDN, AFF4, AFG2A, AFG3L2, AFM, AFTPH, AGA,
AGAP1, AGAP3, AGFG1, AGK, AGL, AGMAT, AGMO, AGPS, AGRN, AGTR1, AGTR2, AGXT, AGXT2, AHCTF1, AHCY, AHDC1, AHNAK, AHR, AHSA1, AHSG, AIDA, AIF1, AIFM1, AIFM3, AIMP1,
AIMP2, AJUBA, AK1, AK2, AK3, AK4, AK5, AKAP1, AKAP11, AKAP12, AKAP13, AKAP17A, AKAP7, AKAP8, AKAP9, AKR1A1, AKR1B10, AKR1C1, AKR1C2, AKR1C3, AKR1C4, AKR1D1, AKR7A2, AKR7A3, AKT1,
AKT1S1, AKT2, AKT3, ALAD, ALAS1, ALAS2, ALCAM, ALDH16A1, ALDH18A1, ALDH1A1, ALDH1A3, ALDH1B1, ALDH1L1, ALDH2, ALDH3A1, ALDH3A2, ALDH4A1, ALDH5A1, ALDH6A1, ALDH7A1, ALDH8A1, ALDH9A1, ALDOB, ALDOC, ALG14,
ALG5, ALKBH1, ALKBH5, ALKBH7, ALMS1, ALPL, ALS2, ALS2CL, ALYREF, AMACR, AMBP, AMBRA1, AMDHD1, AMER1, AMFR, AMOTL1, AMOTL2, AMPD2, AMY2A, AMY2B, ANAPC1, ANAPC2, ANG, ANGPT1, ANGPTL3,
ANGPTL4, ANGPTL6, ANK1, ANK2, ANK3, ANKFY1, ANKHD1, ANKIB1, ANKLE2, ANKRD11, ANKRD13A, ANKRD17, ANKRD44, ANKRD49, ANKRD54, ANKS1A, ANKS4B, ANLN, ANO1, ANO6, ANP32A, ANP32B, ANP32E, ANPEP, ANXA1,
ANXA11, ANXA13, ANXA2, ANXA4, ANXA5, ANXA6, ANXA7, ANXA8L1, ANXA9, AOAH, AOC3, AOX1, AP1AR, AP1B1, AP1G1, AP1G2, AP1M1, AP1S1, AP2A1, AP2A2, AP2B1, AP2M1, AP2S1, AP3B1, AP3D1,
AP3S1, AP4E1, APBA1, APBA3, APBB1IP, APBB2, APCS, APEH, APEX1, API5, APLF, APLP2, APMAP, APOA1, APOA2, APOA5, APOB, APOBEC2, APOBEC3F, APOBR, APOC1, APOC2, APOC3, APOC4, APOD,
APOE, APOF, APOH, APOL1, APOL2, APOL3, APOL4, APOM, APOOL, APP, APPL1, APRT, APTX, AQP12A, AQP9, AQR, ARAF, ARAP1, ARCN1, AREG, ARF1, ARF4, ARF6, ARFGAP1, ARFGAP2,
ARFGAP3, ARFGEF1, ARFGEF2, ARFIP1, ARFIP2, ARGLU1, ARHGAP1, ARHGAP12, ARHGAP15, ARHGAP17, ARHGAP18, ARHGAP21, ARHGAP23, ARHGAP26, ARHGAP27, ARHGAP29, ARHGAP30, ARHGAP31, ARHGAP32, ARHGAP33, ARHGAP35, ARHGAP4, ARHGAP45, ARHGAP5, ARHGAP9,
ARHGDIA, ARHGDIB, ARHGEF1, ARHGEF10L, ARHGEF11, ARHGEF12, ARHGEF17, ARHGEF19, ARHGEF2, ARHGEF26, ARHGEF28, ARHGEF40, ARHGEF5, ARHGEF6, ARHGEF7, ARID1A, ARID1B, ARID2, ARID4A, ARID5B, ARL3, ARL4A, ARL6IP4, ARL6IP5, ARL8A,
ARL8B, ARMC10, ARMC6, ARMCX3, ARPC1A, ARPC2, ARPC3, ARPC5, ARPC5L, ARRB1, ARRB2, ARRDC1, ARSA, ARSD, ARSL, ART5, ARTN, ARVCF, AS3MT, ASAH1, ASAP1, ASAP3, ASB11, ASB15, ASB9,
ASCC2, ASCC3, ASF1A, ASGR1, ASGR2, ASL, ASMTL, ASPDH, ASPH, ASPHD1, ASPN, ASPSCR1, ASS1, ASXL2, ATAD1, ATAD2, ATAD2B, ATAT1, ATF6, ATF7, ATF7IP, ATG13, ATG16L2, ATG2A, ATG2B,
ATG4B, ATG7, ATG9A, ATIC, ATL2, ATL3, ATM, ATMIN, ATN1, ATOX1, ATP11B, ATP11C, ATP12A, ATP13A1, ATP13A3, ATP1A4, ATP1B1, ATP1B2, ATP23, ATP2A2, ATP2B1, ATP2B4, ATP4B, ATP5F1A, ATP5F1B,
ATP5F1C, ATP5F1D, ATP5MC1, ATP5MC2, ATP5MC3, ATP5ME, ATP5MG, ATP5MGL, ATP5PB, ATP5PD, ATP5PF, ATP5PO, ATP6AP1, ATP6AP2, ATP6V0A1, ATP6V1A, ATP6V1C1, ATP6V1E1, ATP6V1H, ATP7A, ATP7B, ATP8B1, ATP8B2, ATPAF2, ATRN,
ATRX, ATXN10, ATXN1L, ATXN2, ATXN2L, ATXN7L3, AUH, AURKAIP1, AURKB, AUTS2, AVEN, AVPR1A, AXIN1, AZGP1, AZIN2, AZU1, B2M, B3GAT3, B3GNT6, B4GALT1, B4GALT7, BAAT, BABAM1, BACE1, BAD,
BAG1, BAG2, BAG3, BAG4, BAG6, BAHCC1, BAHD1, BAIAP2, BAIAP2L1, BAIAP3, BANP, BASP1, BAZ1B, BAZ2A, BBOX1, BBX, BCAM, BCAP31, BCAR3, BCAS3, BCAS4, BCCIP, BCHE, BCKDHA, BCKDHB,
BCKDK, BCL11B, BCL2A1, BCL2L10, BCL2L12, BCL2L13, BCL2L14, BCL2L2, BCL2L2-PABPN1, BCL6, BCL7A, BCL7B, BCL7C, BCL9, BCL9L, BCLAF1, BCO2, BCOR, BCORL1, BCR, BDH1, BECN1, BET1, BGN, BHMT,
BHMT2, BICD2, BICRA, BID, BIN1, BIN2, BIRC2, BIRC3, BIRC6, BLOC1S2, BLOC1S3, BLOC1S6, BLTP1, BLTP3A, BLTP3B, BLVRA, BLVRB, BLZF1, BMP2K, BMP3, BMPR2, BMS1, BNIP1, BNIP2, BNIP3,
BNIP3L, BOD1L1, BOLA3, BOP1, BORCS5, BORCS6, BPGM, BPNT1, BRAF, BRD1, BRD2, BRD3, BRD4, BRD7, BRD8, BRD9, BRF1, BRWD1, BSCL2, BSDC1, BSG, BST2, BTN3A3, BUD13, BYSL,
BZW1, C1D, C1QA, C1QB, C1QBP, C1R, C1RL, C1S, C2CD2, C2CD2L, C2CD5, C3, C4A, C4B, C4BPA, C4BPB, C8A, C8B, C8G, CA1, CA13, CA14, CA2, CA3, CA5A,
CA5B, CAAP1, CAB39, CABIN1, CACFD1, CACNA1D, CACNA2D1, CACTIN, CACYBP, CADM1, CALCOCO2, CALD1, CALM1, CALM2, CALM3, CALML5, CALR, CALR3, CALU, CAMK1, CAMK1D, CAMK2B, CAMK2D, CAMK2G, CAMK4,
CAMKK1, CAMKK2, CAMLG, CAMSAP1, CAMSAP3, CAND1, CANT1, CANX, CAP1, CAPN1, CAPN2, CAPN5, CAPNS1, CAPRIN1, CAPZA1, CAPZA2, CAPZB, CARD10, CARD19, CARHSP1, CARMIL1, CARMIL2, CARS1, CASC3, CASK,
CASKIN2, CASZ1, CAV1, CAV2, CAVIN1, CAVIN2, CAVIN3, CBFA2T2, CBFA2T3, CBR4, CBX1, CBX3, CBX4, CBX5, CBX8, CC2D1A, CC2D1B, CCAR1, CCAR2, CCBE1, CCDC102A, CCDC107, CCDC12, CCDC186, CCDC198,
CCDC22, CCDC25, CCDC47, CCDC51, CCDC6, CCDC61, CCDC69, CCDC8, CCDC85C, CCDC86, CCDC88A, CCDC88B, CCDC9, CCDC90B, CCDC91, CCDC92, CCDC9B, CCL14, CCL15, CCL16, CCL19, CCL2, CCL20, CCL21, CCL22,
CCL23, CCL3L1, CCM2, CCN2, CCND1, CCNDBP1, CCNH, CCNI, CCNK, CCNL1, CCNL2, CCNO, CCNT2, CCNY, CCNYL1, CCPG1, CCR6, CCRL2, CCS, CCT2, CCT3, CCT4, CCT5, CCT6A, CCT7,
CCT8, CD109, CD151, CD163, CD163L1, CD180, CD1D, CD2, CD200R1, CD247, CD248, CD274, CD276, CD2AP, CD2BP2, CD302, CD36, CD38, CD4, CD44, CD46, CD47, CD48, CD5, CD55,
CD59, CD5L, CD63, CD68, CD69, CD7, CD72, CD74, CD82, CD99, CDA, CDADC1, CDC20, CDC23, CDC37, CDC37L1, CDC40, CDC42BPA, CDC42BPB, CDC42EP1, CDC42EP2, CDC42EP3, CDC42EP4, CDC42EP5, CDC50A,
CDC5L, CDC7, CDCA7, CDH13, CDH2, CDH6, CDHR2, CDHR5, CDK11B, CDK12, CDK13, CDK14, CDK18, CDK5RAP3, CDK7, CDK9, CDKN2AIP, CDO1, CDR2, CDS2, CDV3, CDYL, CEACAM1, CEACAM5, CEACAM6,
CEACAM7, CEBPA, CEBPZ, CECR2, CEL, CELA2A, CELA3A, CELA3B, CELF1, CENPA, CENPB, CENPV, CEP120, CEP128, CEP131, CEP170B, CEP192, CEP350, CEP43, CEP44, CEP63, CEPT1, CERS2, CERS4, CERS6,
CERT1, CES1, CES2, CES3, CETN2, CETP, CFAP300, CFAP410, CFAP73, CFAP97, CFB, CFH, CFHR1, CFHR2, CFHR3, CFHR4, CFHR5, CFI, CFL2, CGN, CGNL1, CHAC1, CHAMP1, CHCHD10, CHCHD3,
CHCHD4, CHCHD6, CHD1, CHD1L, CHD3, CHD4, CHD8, CHDH, CHGA, CHGB, CHID1, CHMP1A, CHMP1B, CHMP2A, CHMP2B, CHMP4B, CHMP5, CHMP6, CHORDC1, CHST13, CHST3, CHST7, CHSY3, CHTOP, CIAO1,
CIAO2B, CIAPIN1, CIC, CIDEB, CIRBP, CIRSR, CISD1, CITED2, CKAP4, CKAP5, CKM, CLASP1, CLASP2, CLASRP, CLBA1, CLCC1, CLCF1, CLCN7, CLDN10, CLDN14, CLDN3, CLDND1, CLEC14A, CLEC1B, CLEC3B,
CLEC4G, CLEC4M, CLIC1, CLIC2, CLIC4, CLINT1, CLIP1, CLIP2, CLK3, CLMN, CLNS1A, CLOCK, CLPB, CLPP, CLPS, CLPTM1, CLPTM1L, CLPX, CLRN3, CLTA, CLTB, CLTC, CLU, CLUH, CLYBL,
CMA1, CMAS, CMBL, CMC1, CMC4, CMIP, CMPK1, CMTM3, CMTM4, CMTM5, CMTM8, CMTR1, CMYA5, CNBP, CNDP2, CNIH1, CNIH2, CNKSR2, CNKSR3, CNN3, CNOT10, CNOT12, CNOT2, CNOT3, CNOT8,
CNPY3, CNST, CNTRL, COA4, COA5, COASY, COBL, COBLL1, COIL, COL12A1, COL14A1, COL17A1, COL18A1, COL1A1, COL1A2, COL3A1, COL4A2, COL5A3, COL6A1, COL6A2, COL6A3, COL6A6, COLEC11, COLGALT1, COMMD2,
COMMD7, COMP, COMT, COMTD1, COPA, COPB1, COPB2, COPE, COPG1, COPS2, COPS3, COPS4, COPS5, COPS6, COPS7A, COPS8, COPS9, COPZ1, COQ2, COQ3, COQ5, COQ7, COQ9, CORO1A, CORO1B,
CORO1C, COX17, COX4I1, COX5A, COX5B, COX6A1, COX6B1, COX7A2, COX8A, COXFA4, CP, CPA1, CPA2, CPA4, CPB1, CPB2, CPEB3, CPEB4, CPM, CPNE1, CPNE2, CPNE3, CPOX, CPPED1, CPQ,
CPSF1, CPSF2, CPSF3, CPSF6, CPSF7, CPT1A, CPT2, CPTP, CPVL, CRACD, CRACR2B, CRAT, CRB3, CREB1, CREB3L3, CREB3L4, CREBBP, CREBZF, CREG1, CRHBP, CRIP2, CRK, CRKL, CRLF3, CROCC,
CRTC1, CRTC2, CRYAB, CRYBG1, CRYBG3, CRYL1, CRYM, CRYZ, CS, CSDE1, CSE1L, CSF1R, CSGALNACT2, CSMD3, CSNK1D, CSNK1E, CSNK2B, CSRP1, CSTA, CSTB, CSTF3, CTAGE1, CTBP1, CTBP2, CTBS,
CTDP1, CTDSP2, CTDSPL, CTDSPL2, CTIF, CTNNA1, CTNNA3, CTNNB1, CTNNBL1, CTNND1, CTPS2, CTR9, CTRB1, CTRB2, CTRC, CTRL, CTSA, CTSB, CTSC, CTSD, CTSF, CTSH, CTSL, CTSS, CTSW,
CTSZ, CTTN, CUL1, CUL4A, CUL4B, CUTA, CUX1, CWC15, CWC25, CXADR, CXCL11, CXCL12, CXCL14, CXCL6, CXCR6, CXXC1, CYB561A3, CYB561D1, CYB561D2, CYB5A, CYB5B, CYB5R3, CYBB, CYBC1, CYCS,
CYFIP1, CYLD, CYP1A1, CYP1A2, CYP20A1, CYP27A1, CYP2A6, CYP2A7, CYP2B6, CYP2C18, CYP2C19, CYP2C8, CYP2C9, CYP2E1, CYP2J2, CYP2R1, CYP39A1, CYP3A4, CYP3A43, CYP3A5, CYP4A11, CYP4A22, CYP4F11, CYP4F12, CYP4F2,
CYP4V2, CYP4X1, CYP51A1, CYP7A1, CYP7B1, CYP8B1, CYSLTR1, CYSRT1, CYTH4, CZIB, DAAM1, DAAM2, DAB2, DAG1, DAGLB, DAO, DAPK1, DARS1, DARS2, DAXX, DAZAP1, DBI, DBN1, DBNDD1, DBNL,
DBR1, DBT, DCAF1, DCAF10, DCAF11, DCAF5, DCAF6, DCAF7, DCAKD, DCD, DCN, DCP1A, DCP1B, DCP2, DCPH1, DCPS, DCT, DCTD, DCTN1, DCTN2, DCXR, DDA1, DDAH1, DDAH2, DDB1,
DDC, DDI2, DDOST, DDRGK1, DDTL, DDX1, DDX17, DDX18, DDX24, DDX27, DDX39B, DDX3X, DDX41, DDX42, DDX46, DDX47, DDX51, DDX52, DDX54, DDX56, DEAF1, DECR1, DEF8, DEFA1, DEFA1B,
DEFA3, DEK, DENND1A, DENND1C, DENND2A, DENND2B, DENND2C, DENND2D, DENND4A, DENND4B, DENND4C, DENND5B, DENR, DEPDC1B, DEPDC5, DEPTOR, DERA, DERL2, DES, DFFA, DFFB, DGAT1, DGAT2, DGCR6L, DGCR8,
DGKG, DGKZ, DGLUCY, DHCR24, DHCR7, DHODH, DHRS1, DHRS2, DHRS3, DHRS4, DHRS7, DHRS9, DHTKD1, DHX15, DHX16, DHX29, DHX30, DHX34, DHX8, DHX9, DIABLO, DIAPH1, DICER1, DIDO1, DIP2B,
DIS3L2, DIXDC1, DKC1, DLAT, DLC1, DLG1, DLGAP4, DLST, DMAP1, DMD, DMGDH, DMRTC1, DMRTC1B, DMTN, DMWD, DMXL1, DNAAF3, DNAAF5, DNAH10, DNAJA2, DNAJB1, DNAJB11, DNAJB12, DNAJB4, DNAJB6,
DNAJB9, DNAJC1, DNAJC21, DNAJC25, DNAJC3, DNAJC5, DNAJC6, DNAJC8, DNAJC9, DNASE1, DNASE1L3, DNASE2, DNLZ, DNM1L, DNM2, DNMBP, DNMT1, DNPEP, DNPH1, DNTTIP1, DNTTIP2, DOCK1, DOCK11, DOCK2, DOCK4,
DOCK5, DOCK6, DOCK7, DOCK9, DOK3, DOK4, DOLK, DPEP1, DPEP2, DPF2, DPH2, DPM1, DPM2, DPP3, DPP4, DPP7, DPT, DPY30, DPYD, DPYS, DPYSL2, DPYSL3, DRAM1, DSC3, DSCAM,
DSG2, DSPP, DST, DTD1, DTNBP1, DTX3L, DTYMK, DUOX2, DUS1L, DUS3L, DUSP19, DUSP21, DUSP22, DUSP6, DUT, DVL2, DVL3, DYNC1H1, DYNC1I2, DYNC1LI1, DYNC1LI2, DYNC2H1, DYNC2I1, DYNLL1, DYNLL2,
DYNLRB1, DYNLRB2, DYRK1A, DYRK1B, DYSF, DZIP3, E2F1, E2F4, EAF1, EAPP, EARS2, EBAG9, EBI3, EBNA1BP2, EBPL, ECD, ECE1, ECH1, ECHDC1, ECHDC2, ECHDC3, ECHS1, ECI1, ECI2, ECM1,
ECSIT, EDAR, EDC3, EDC4, EDEM3, EDF1, EDN1, EEA1, EED, EEF1A1, EEF1B2, EEF1D, EEF1G, EEF2, EEF2K, EEFSEC, EEPD1, EFEMP1, EFEMP2, EFHD1, EFHD2, EFNA1, EFNB1, EFNB3, EFTUD2,
EGFL7, EGFR, EGLN2, EHBP1, EHBP1L1, EHD1, EHD2, EHD3, EHD4, EHHADH, EHMT1, EHMT2, EI24, EIF1B, EIF2A, EIF2AK2, EIF2AK3, EIF2B1, EIF2B3, EIF2B4, EIF2B5, EIF2S1, EIF2S2, EIF3A, EIF3B,
EIF3C, EIF3D, EIF3E, EIF3F, EIF3G, EIF3H, EIF3J, EIF3L, EIF3M, EIF4A1, EIF4A2, EIF4B, EIF4EBP1, EIF4ENIF1, EIF4G1, EIF4G2, EIF4G3, EIF4H, EIF5, EIF5AL1, EIF5B, EIF6, ELAC2, ELANE, ELF2,
ELFN1, ELMO1, ELMOD2, ELOB, ELOC, ELOF1, ELOVL5, ELP2, ELP6, EMC1, EMC10, EMC3, EMC4, EMD, EMILIN1, EMILIN2, EML1, EML2, EML3, EML4, EMP1, EMSY, ENAH, ENG, ENGASE,
ENO1, ENO2, ENO3, ENOSF1, ENPEP, ENPP1, ENPP7, ENSA, ENTPD1, ENTPD5, ENTPD8, ENTR1, ENTREP3, EP300, EP400, EPB41, EPB41L1, EPB41L2, EPB41L3, EPB41L5, EPC2, EPCAM, EPDR1, EPHA2, EPHB4,
EPHX1, EPHX2, EPN1, EPN2, EPPK1, EPRS1, EPS15, EPS15L1, EPS8, EPS8L2, ERAP1, ERBB2, ERBB3, ERBIN, ERC1, ERC2, ERCC3, ERCC6, ERCC6L2, ERFE, ERGIC1, ERGIC2, ERGIC3, ERLIN1, ERLIN2,
ERMAP, ERMP1, ERO1A, ERP27, ERP29, ERP44, ERRFI1, ESAM, ESD, ESF1, ESRP1, ESRP2, ESYT1, ESYT2, ETF1, ETFA, ETFB, ETFDH, ETHE1, ETV7, EVA1A, EVA1B, EVI2A, EVI5, EVI5L,
EVL, EWSR1, EXOC1, EXOC3L4, EXOC4, EXOSC9, EXPH5, EZH1, EZH2, F11R, F12, F13A1, F13B, F2RL1, F7, F8A1, F8A2, F8A3, F9, FA2H, FAAP100, FABP1, FABP3, FABP4, FAF1,
FAF2, FAH, FAHD1, FAM110A, FAM110B, FAM114A1, FAM114A2, FAM120A, FAM162A, FAM169A, FAM171A1, FAM20A, FAM20C, FAM234A, FAM234B, FAM241B, FAM3A, FAM3C, FAM53C, FAM89B, FAM8A1, FAM91A1, FARP1, FARS2, FASN,
FASTKD2, FAT1, FBF1, FBH1, FBL, FBLN1, FBLN2, FBLN5, FBN1, FBN2, FBP1, FBXL13, FBXL20, FBXO2, FBXO27, FBXO38, FBXO4, FBXO7, FBXO9, FBXW4, FBXW9, FCER1G, FCGR1A, FCGRT, FCHO2,
FCHSD1, FCN2, FCN3, FDFT1, FDPS, FDX1, FDX2, FDXR, FECH, FEN1, FERMT2, FES, FETUB, FEZ2, FGA, FGB, FGD2, FGD4, FGF1, FGFBP1, FGFBP2, FGFR1, FGFR1OP2, FGFR2, FGFR4,
FGG, FGL1, FGL2, FHIP1B, FHOD1, FIGNL1, FILIP1L, FIP1L1, FIS1, FITM1, FKBP10, FKBP11, FKBP15, FKBP2, FKBP3, FKBP4, FKBP5, FKBP8, FKBP9, FLAD1, FLG, FLG2, FLII, FLNA, FLNB,
FLNC, FLOT1, FLOT2, FLRT2, FLRT3, FMN1, FMNL1, FMO1, FMO3, FMO4, FMO5, FMOD, FMR1, FN1, FNBP1, FNBP1L, FNDC3A, FNIP1, FOLH1, FOLR2, FOLR3, FOS, FOXA1, FOXA2, FOXA3,
FOXJ2, FOXJ3, FOXK1, FOXK2, FOXL2, FOXP1, FOXP4, FOXRED1, FOXRED2, FRK, FRMD4A, FRMD6, FRMD8, FRS2, FRY, FRYL, FRZB, FSCN1, FST, FTCD, FTH1, FTL, FTSJ3, FUBP3, FUCA1,
FUCA2, FUNDC2, FUOM, FURIN, FUS, FUT3, FUT5, FXR1, FXR2, FXYD2, FXYD5, FYB1, FYCO1, FYRD1, FYTTD1, FZR1, G3BP1, G3BP2, G6PC1, G6PC2, GAA, GAD1, GAD2, GAK, GALE,
GALK1, GALM, GALNS, GALNT2, GALP, GAMT, GANAB, GAPDH, GAPVD1, GARIN5A, GARS1, GART, GAS1, GAS2, GATAD2A, GATAD2B, GATD3, GATM, GBA1, GBA2, GBE1, GBGT1, GBP7, GC, GCAT,
GCDH, GCFC2, GCG, GCGR, GCH1, GCHFR, GCLC, GCLM, GCM1, GCN1, GCSH, GDA, GDAP2, GDF2, GDI1, GDI2, GDNF, GEMIN2, GET3, GFER, GFM1, GFM2, GFPT1, GFRA2, GFRA3,
GFUS, GGA1, GGA3, GGCX, GGH, GGPS1, GGT1, GGT5, GHDC, GHR, GIGYF1, GIGYF2, GIMAP4, GIPC1, GIPC2, GIPR, GIT1, GIT2, GJA4, GJB1, GJB5, GJC3, GK, GKN1, GLB1,
GLCCI1, GLCE, GLDC, GLE1, GLG1, GLO1, GLOD4, GLP1R, GLRX, GLRX3, GLS2, GLT8D1, GLTPD2, GLUL, GLYAT, GLYATL1, GLYCTK, GMEB2, GMFB, GMIP, GMPPB, GMPR2, GNA11, GNA12, GNA14,
GNA15, GNAI2, GNAI3, GNAQ, GNAS, GNB1, GNB2, GNE, GNG12, GNL1, GNL3, GNMT, GNPDA1, GNPNAT1, GNPTAB, GNS, GOLGA1, GOLGA2, GOLGA3, GOLGA4, GOLGA8A, GOLGA8B, GOLGB1, GOLIM4, GOLM1,
GOLM2, GOLPH3, GOLT1A, GON7, GOPC, GORAB, GORASP1, GORASP2, GOT2, GP1BB, GP2, GP9, GPAM, GPAT3, GPATCH8, GPBAR1, GPBP1L1, GPD1, GPER1, GPHN, GPKOW, GPLD1, GPN1, GPN3, GPNMB,
GPR137, GPR15, GPR158, GPR160, GPR171, GPR180, GPR39, GPR55, GPRC5C, GPRIN2, GPSM3, GPT, GPX2, GPX3, GPX4, GRAMD1C, GRAP2, GRB14, GREM1, GRHPR, GRID1, GRINA, GRIPAP1, GRN, GRPEL1,
GRPEL2, GRTP1, GSDMD, GSK3A, GSK3B, GSN, GSR, GSTA1, GSTA2, GSTA4, GSTK1, GSTM1, GSTO1, GSTP1, GSTT2B, GTF2A1, GTF2F1, GTF2H1, GTF2H2C, GTF2H5, GTF2I, GTF3C1, GTF3C2, GTPBP1, GTSE1,
GUK1, GUSB, GXYLT1, GYG2, GYPC, GYPE, GYS1, GYS2, GZMA, GZMB, GZMH, GZMK, GZMM, H1-10, H1-4, H1-5, H2AC4, H2BC12, H2BC18, H2BC21, H3-3B, H4C15, H6PD, HAAO, HABP2,
HABP4, HACD2, HACD3, HACL2, HADH, HADHA, HADHB, HAGH, HAL, HAMP, HAO1, HAO2, HARBI1, HARS1, HAVCR1, HAVCR2, HAX1, HBA1, HBA2, HBB, HBD, HBP1, HBQ1, HBZ, HCAR2,
HCAR3, HCFC1, HCK, HCLS1, HCST, HDAC1, HDAC10, HDAC2, HDAC4, HDAC5, HDAC6, HDAC7, HDGF, HDGFL2, HDHD3, HDLBP, HEATR3, HEBP1, HEBP2, HECTD1, HECTD4, HECW2, HELQ, HELZ, HELZ2,
HEPACAM, HERC1, HERPUD1, HEXA, HEXB, HEXIM2, HGD, HGFAC, HGS, HGSNAT, HIBADH, HIBCH, HIC1, HIF1A, HIF3A, HINT1, HINT2, HIP1, HIP1R, HIPK2, HIRIP3, HIVEP1, HJV, HKDC1, HLA-A,
HLA-B, HLA-C, HLA-DPA1, HLA-DRA, HLA-DRB5, HLA-E, HLCS, HM13, HMBOX1, HMBS, HMG20A, HMG20B, HMGA1, HMGB1, HMGB2, HMGCL, HMGCR, HMGCS1, HMGCS2, HMGN1, HMGXB4, HMOX2, HNF1A, HNF1B, HNF4G,
HNMT, HNRNPA0, HNRNPA1, HNRNPA2B1, HNRNPA3, HNRNPAB, HNRNPC, HNRNPD, HNRNPDL, HNRNPF, HNRNPH1, HNRNPH3, HNRNPK, HNRNPL, HNRNPM, HNRNPR, HNRNPU, HNRNPUL1, HOGA1, HOMER1, HOMER2, HOOK1, HOOK2, HOOK3, HOXB7,
HP1BP3, HPCAL1, HPD, HPGD, HPN, HPRT1, HPS4, HPS5, HPSE, HPX, HRC, HRH2, HRNR, HS1BP3, HS3ST3A1, HS3ST3B1, HSD11B1, HSD17B10, HSD17B11, HSD17B12, HSD17B13, HSD17B2, HSD17B4, HSD17B6, HSD17B7,
HSD17B8, HSDL2, HSF1, HSP90AA1, HSP90AB1, HSP90B1, HSPA12B, HSPA14, HSPA1A, HSPA1B, HSPA4, HSPA5, HSPA8, HSPA9, HSPB1, HSPB6, HSPD1, HSPE1, HSPG2, HSPH1, HTATIP2, HTATSF1, HTRA2, HUS1B, HUWE1,
HYCC2, HYI, HYOU1, HYPK, IAH1, IAPP, IARS1, IARS2, IBA57, IBTK, ICA1, ICAM1, ICAM3, ICE1, ICE2, ID2, IDH1, IDH2, IDH3G, IDI1, IDNK, IDS, IDUA, IFI16, IFI27L2,
IFI30, IFIH1, IFIT3, IFIT5, IFNAR1, IFNW1, IFT88, IGF1, IGF2, IGF2BP2, IGF2BP3, IGF2R, IGFALS, IGFBP1, IGFBP2, IGFBP3, IGFBP4, IGFBP6, IGSF1, IGSF8, IGSF9, IKBIP, IKBKB, IKBKG, IKZF1,
IKZF3, IL13RA1, IL16, IL18, IL1R1, IL1RAP, IL1RAPL2, IL1RN, IL22RA1, IL2RG, IL32, IL4I1, IL6ST, IL7, ILF2, ILF3, IMMT, IMPACT, IMPDH2, INF2, ING3, ING5, INHBC, INHBE, INPP1,
INPP5D, INPP5F, INS, INSR, INTS1, INTS12, INTS13, INTS3, IPCEF1, IPO7, IQGAP1, IQGAP2, IQSEC1, IQSEC2, IRAG1, IRAG2, IRAK2, IRF1, IRF2, IRF2BP1, IRF2BP2, IRF2BPL, IRF3, IRGQ, IRS1,
IRS2, ISCA2, ISCU, ISG15, ISL1, ISOC1, ISOC2, IST1, ITFG1, ITGA1, ITGA11, ITGA2, ITGA4, ITGA5, ITGA6, ITGA7, ITGA9, ITGAM, ITGAV, ITGAX, ITGB1, ITGB2, ITGB3, ITGB4, ITGB5,
ITGB6, ITIH1, ITIH2, ITIH3, ITIH4, ITM2A, ITPKB, ITPKC, ITPR1, ITPR2, ITPR3, ITPRID2, ITPRIPL1, ITPRIPL2, ITSN1, ITSN2, IVD, IWS1, IYD, JADE2, JAK1, JCAD, JCHAIN, JMJD1C, JOSD1,
JPH2, JPT1, JPT2, JUP, KANK1, KANK2, KANK3, KANSL1, KANSL2, KAT2A, KAT2B, KAT5, KAT6A, KAT7, KCMF1, KCNH5, KCNJ5, KCNK10, KCNK16, KCNK17, KCNK6, KCNMB1, KCNN4, KCNQ1, KCTD12,
KCTD18, KCTD20, KCTD21, KCTD3, KDELR2, KDM1A, KDM1B, KDM2A, KDM2B, KDM4B, KDM4C, KDM5A, KGD4, KHDC4, KHDRBS1, KHK, KHNYN, KHSRP, KIAA0232, KIAA0319L, KIAA1191, KIAA1217, KIDINS220, KIF12, KIF13A,
KIF13B, KIF16B, KIF19, KIF1A, KIF1B, KIF1C, KIF21A, KIF4A, KIF5B, KIFAP3, KIFC2, KIRREL1, KLB, KLC1, KLC3, KLC4, KLF11, KLF13, KLF16, KLF3, KLF4, KLF6, KLF9, KLHDC7A, KLHDC9,
KLHL22, KLHL7, KLK1, KLKB1, KLRC2, KMT2A, KMT2B, KMT2C, KMT2D, KMT2E, KNG1, KNOP1, KPNA1, KPNA3, KPNA4, KPNA6, KPNB1, KRI1, KRT1, KRT10, KRT13, KRT14, KRT15, KRT16, KRT18,
KRT19, KRT2, KRT5, KRT6A, KRT7, KRT76, KRT8, KRT9, KRTAP11-1, KTN1, KYNU, L1CAM, L2HGDH, L3MBTL3, LACC1, LACTB, LACTB2, LAD1, LAGE3, LAIR1, LAMA1, LAMA2, LAMA4, LAMA5, LAMB1,
LAMC1, LAMP1, LAMP2, LAMTOR1, LAMTOR2, LAMTOR5, LANCL2, LAP3, LARP1, LARP1B, LARP4, LARP4B, LARP7, LARS1, LAS1L, LASP1, LATS1, LATS2, LBP, LBR, LCN2, LCOR, LCP2, LDAH, LDHA,
LDHD, LDLR, LEAP2, LECT2, LEFTY1, LEMD2, LEMD3, LEO1, LEPROT, LETM1, LGALS1, LGALS3BP, LGALS9C, LGMN, LGR4, LHPP, LILRA2, LILRA4, LILRB4, LILRB5, LIMA1, LIMCH1, LIMD1, LIME1, LIMS2,
LIN52, LIN9, LIPC, LIPH, LIPT1, LITAF, LLGL2, LMAN1, LMAN2, LMAN2L, LMBR1, LMCD1, LMF1, LMNA, LMNB1, LMNB2, LMO7, LMTK2, LNPEP, LNPK, LNX1, LOC102724023, LOC102724197, LOC102724560, LOC107987479,
LOC112694756, LONP1, LPA, LPAR1, LPGAT1, LPIN2, LPP, LPXN, LRAT, LRBA, LRCH1, LRCH3, LRCH4, LRG1, LRIF1, LRIG3, LRP5, LRPAP1, LRPPRC, LRRC17, LRRC32, LRRC37B, LRRC41, LRRC47, LRRC59,
LRRC8A, LRRFIP1, LRRFIP2, LRRK2, LRSAM1, LRTM1, LRWD1, LSM12, LSM14A, LSM4, LSM8, LSP1, LSR, LTA4H, LTBP1, LTBP3, LTBP4, LTBR, LTF, LUC7L2, LUC7L3, LUM, LURAP1L, LUZP1, LY96,
LYN, LYPD1, LYPLAL1, LYRM4, LYST, LYVE1, LZIC, LZTS1, M6PR, MACF1, MACO1, MACROD2, MACROH2A1, MAD1L1, MAF1, MAGEA9, MAGEA9B, MAGEC3, MAGI1, MAL2, MAN1B1, MAN1C1, MAN2A1, MAN2B1, MAN2B2,
MANEA, MANF, MAOA, MAOB, MAP1B, MAP1LC3B, MAP1S, MAP2K1, MAP2K2, MAP2K4, MAP3K11, MAP3K2, MAP3K20, MAP3K5, MAP3K7, MAP3K8, MAP4, MAP4K2, MAP4K4, MAP4K5, MAP7, MAP7D1, MAP7D2, MAPK1, MAPK12,
MAPK13, MAPK14, MAPK7, MAPKAPK2, MAPKAPK5, MAPRE1, MAPT, MARCHF4, MARCHF5, MARCHF6, MARCHF7, MARCKS, MARCKSL1, MARCO, MARCOL, MARK3, MARS1, MASP1, MASP2, MAST2, MAST3, MAST4, MAT1A, MAT2B, MATR3,
MAVS, MAZ, MB21D2, MBD1, MBD4, MBL2, MCAM, MCAT, MCC, MCCC1, MCCC2, MCEE, MCF2L2, MCFD2, MCM10, MCM3, MCM7, MCM8, MCMBP, MCOLN1, MCRIP1, MCRIP2, MCRS1, MCTP2, MDC1

Gene list: DIGESTIVE GLAND
